Gene list: PLUMBAGIN
Species: Homo sapiens
Database: Harmonizome dataset DGIdb Drug Targets 2026
Description: A naphthoquinone that is 1,4-naphthoquinone in which the hydrogens at positions 2 and 5 are substituted by methyl and hydroxy groups, respectively. (Chemical Entities of Biological Interest Ontology, CHEBI_8273)
Link: https://dgidb.org/results?searchType=drug&searchTerms=PLUMBAGIN
Set type: drug
Association: protein-drug associations by data aggregation and curation
Measurement: association by data aggregation

Genes (15):
KAT2B, EP300, RELA, ERBB2, EGFR, MAPK1, USP1, HPGD, POLK, KDM4E, ALDH1A1, HSD17B10, MAPT, TP53, VDR
